abnormal bile salt homeostasis
Mus musculus (genes given as human orthologs), Harmonizome dataset MPO Gene-Phenotype Associations

anomaly in the processes involved in the maintenance of an internal equilibrium of the steroid salts derived from cholesterol in the liver, produced as bile acids and secreted in the biliary system as bile salts; these play an important role in the digestion and absorption of fats (Mammalian Phenotype Ontology, MP_0005365)

Link: http://www.informatics.jax.org/searches/Phat.cgi?id=MP:0005365
Set type: phenotype
Association: gene-phenotype associations from phenotyping studies of knockout mice
Measurement: association by various assays depending on phenotype

Genes (33):
- HSD17B4 (hydroxysteroid 17-beta dehydrogenase 4)
- KLB (klotho beta)
- NR5A2 (nuclear receptor subfamily 5 group A member 2)
- PEX1 (peroxisomal biogenesis factor 1)
- CD4 (CD4 molecule)
- GPBAR1 (G protein-coupled bile acid receptor 1)
- SLC13A1 (solute carrier family 13 member 1)
- TLR4 (toll like receptor 4)
- GCGR (glucagon receptor)
- CYP8B1 (cytochrome P450 family 8 subfamily B member 1)
- CYP7A1 (cytochrome P450 family 7 subfamily A member 1)
- PNLIP (pancreatic lipase)
- HSD3B7 (hydroxy-delta-5-steroid dehydrogenase, 3 beta- and steroid delta-isomerase 7)
- NR1D1 (nuclear receptor subfamily 1 group D member 1)
- PCTP (phosphatidylcholine transfer protein)
- IFT88 (intraflagellar transport 88)
- STARD10 (StAR related lipid transfer domain containing 10)
- FABP6 (fatty acid binding protein 6)
- SLC51A (solute carrier family 51 member A)
- ABCC3 (ATP binding cassette subfamily C member 3)
- CCKAR (cholecystokinin A receptor)
- PCSK9 (proprotein convertase subtilisin/kexin type 9)
- ATP8B1 (ATPase phospholipid transporting 8B1)
- NR1H4 (nuclear receptor subfamily 1 group H member 4)
- SIK3 (SIK family kinase 3)
- MIR122 (microRNA 122)
- NR0B2 (nuclear receptor subfamily 0 group B member 2)
- ABCB11 (ATP binding cassette subfamily B member 11)
- MBOAT4 (membrane bound ghrelin O-acyltransferase MBOAT4)
- NCOA6 (nuclear receptor coactivator 6)
- SLC10A2 (solute carrier family 10 member 2)
- SCP2 (sterol carrier protein 2)
- NR1H3 (nuclear receptor subfamily 1 group H member 3)
